# Ardeparin

Organism: Homo sapiens
Source: Harmonizome dataset HMDB Metabolites of Enzymes
Set type: metabolite
Association: protein-metabolite associations by manual literature curation
Measurement: association by literature curation

Genes (8):
UGT1A1, UGT1A4, SERPINC1, UGT2B4, UGT2B7, UGT1A6, UGT1A9, SERPIND1

Link: http://www.hmdb.ca/metabolites/HMDB14551
